Organism: Homo sapiens
Source: DIANA-TarBase v9

Targets supported by HITS-CLIP (1400):
GPR158 ZMIZ1 RNF4 MAN2A2 NTRK3 FAM169A TMX4 ZNF180 AKAP11 SLC9A1 NLGN1 UQCRB PTPRN GRSF1 SRRM2 CEP78 KCNC2 GRIA4 UBA2 LAMC1 BRD4 DUSP6 NELFB PNMA1 ACLY
WBP11 MGAT5B PCLO PPFIA4 CA11 PEA15 IQCB1 PLEKHA6 UBE2L3 PRKACB ZNF207 ZNF415 MINDY2 UBAC2 VPS13A RAB8B CLTC ATP5F1A MAP1A HEG1 DHPS ARPC2 DIP2B ANKHD1 CHD9
C1QA PSD BMPR2 VAMP2 BTBD3 MARCKS R3HDM2 ENSG00000260272 FKBP4 PTGFRN PCNX3 PKDCC SLC39A14 TSC2 TUBB RAPGEF6 SIAH2 RRM2B AGT DDR1 SEC24B SLAIN2 CTNND2 ATP6V1E1 STT3B
MAPK8IP3 PAICS NUDT21 KCNH1 SRSF3 ELOVL5 SLK MT-ND2 GPR155 ACTN2 ABCC8 CMIP SRSF11 ZHX2 SCN8A HTT KRAS THRA TP53BP2 CACNA1C ATP6V1A PURA MED13L TMEM248 C14orf132
COX10 ARMCX1 NUAK1 SUGP1 DYNLL2 SF3B3 SPOCK2 RAB5B PDK1 BORCS8-MEF2B ARHGAP1 ERCC3 MEGF8 PRKACA ATP13A1 CSNK1E PCDHGC4 CSNK1A1 TFG ANKH POU3F4 NELL2 ANP32A MED14 CSTPP1
PLEKHA3 ARID1B PCDHGB6 KIAA0408 WARS1 NUMBL BOLA2 RECK RALGDS ELOVL6 COG4 ENSG00000290180 PCDHGB5 PHACTR1 SORCS1 KCNK10 ATF7IP FRY HIPK2 CPNE7 TDRKH SERINC5 SH3GL2 ENSG00000285245 QKI
ARHGAP35 MTFR1L NCOA1 ANKRD11 JUNB RAD23B BLTP1 NME1-NME2 SNX3 ENSG00000263020 CACNA1S NRBP2 TBC1D9B ALDH18A1 PCYT2 PTPRD ANO8 SLC17A7 PRPF3 KATNA1 CELSR3 KPNB1 RIC3 FAM168A PTPRZ1
ENSG00000273734 UBE4B ATP6AP1 EHD1 TNRC6B C5orf15 FOXK1 CIPC PDE1B ZNF652 PET117 RPRD1A DSTYK NUP153 MAGEE1 ENG GIT1 THRAP3 KDM2B PRRT2 GPD2 CYP7B1 MYO18A CNOT6L RANBP2
EGFL8 RAI1 GAD1 TCF7L1 WDR36 SLIT2 SRSF1 MBNL1 PCSK1 ATP13A2 TGFBRAP1 TECPR1 ZNF471 DPYSL2 AFDN RPS19 TEK HADHA SPOCK1 KPNA3 TM6SF1 SRGAP2 CLK1 RIT2 KCNAB2
PCDHGB4 HSPB3 PIGU CBL VAC14 SLIT1 APP CEP63 PDE2A LRRC4C ARPC5 MAP2 SPRED1 PEF1 NFAT5 LMLN POU3F3 MINK1 NSF SPEF2 DLG2 SPHKAP ACO2 NHSL3 ELAVL3
RGMA PLXNA4 USP47 HPCA KDM5D ZNF385A BRINP1 NOL4 TNPO2 ZNF260 COPS8 RAB6A TMTC4 AMPD2 MKRN1 HHIP TREM2 HPCAL1 OXR1 TRIM24 ATP6V0A2 ITCH GRINA ATXN1L DENND5A
INIP STXBP3 KIAA0232 NME5 KCNV1 SLC35E1 TEAD1 FCGBP TMEM33 FAM20B RGS4 COMMD5 GOSR1 SLC1A2 PSMB4 EDC4 TRIM37 PRKCB PEG10 PSIP1 ATP6V0A1 CLEC11A NDRG3 SMG8 ACTN4
UHRF2 GBA2 PPA2 MAP4K4 SPECC1 FAM120A PSMB3 MCMBP CREB1 ARHGAP26 AGPAT4 AHCY ESD SLC38A3 SLC1A3 KIF5C DGKI FHL2 NVL MPP1 ATP6V0D1 LMTK1 ABCA3 CDK17 RICTOR
PCDHGA4 EDIL3 MAN2A1 EFR3B ARHGEF12 UBE3B PI4KA PHF13 RIN2 BHLHE40 PREPL SMG7 ACHE MAPT RGS5 GPX3 ARL6IP1 KDM6A FSTL4 HIF1A FAM163B TENM1 RFFL MARF1 ZNF106
SEC24C MSL2 B4GALT3 PLS3 LATS1 BBS1 SYT16 SERTM1 GRM5 HSPG2 ENSG00000284989 SMARCC2 PITPNA AP1M1 GANAB RAB3IP SLC6A7 BCL2L2 ANKHD1-EIF4EBP3 KDM4B DDB1 EVI5L SMAD5 PLD3 PICK1
PLPPR2 MBP DCPH1 GGT7 PRKAB2 GPM6B EEF1A2 USP32 LAPTM4A PRKAG2 NDUFB8 MARCHF6 CIZ1 SOX4 ZRANB2 DCP1B LRP6 VIM LRPPRC PHC1 CREBRF RUNX1T1 SLC38A1 BTBD7 SMOC2
EIF4G2 ANXA11 MAP1LC3B DTNB SELENOP ADCYAP1R1 UPF1 ZBTB18 TMEM259 MYO9A TNS1 SURF4 TNK2 PEDS1-UBE2V1 CRKL PARP2 GPCPD1 TLE4 SCN1A MTCL2 SNX9 MAPRE2 ELAVL1 SESN1 DISP2
CRTAC1 VTA1 SYNJ2 NOTCH3 TBC1D17 ANKRD17 SEC16A PCDHGA9 VAPA PAIP2B YTHDC1 CLIP1 SHROOM3 AP5Z1 ENSG00000273217 MED24 LTV1 ZSWIM8 MLF2 LCP2 GNPAT PAK3 CHST6 NEO1 SSBP2
G6PC3 FOXO3 PTPN12 ASPA SLC11A2 CTNS PSMD4 SMARCA2 SRA1 CA4 KIF5A ENSG00000141979 ADGRB3 RND1 TTC8 GOLGB1 STARD7 L1CAM RPL37A SPRED2 HEATR5B PPARD SIPA1L1 CSNK2B SLC44A2
NDRG4 TBCB KCNMB4 CORO1C ACOT1 PPP2R3A ABCA2 CADM3 STXBP1 TRPC5 ITSN1 ERMN DIP2C SETX PCBP2 MPI WDR26 PCDHGB2 BAIAP2 PPP1R3C TBC1D9 ENSG00000259164 MIDN ZNF292 NFE2L1
DENND4C FAM168B PCDHGB7 PPP1R35 TMEM178B NR2F1 ZFC3H1 ADAMTS4 MRPL13 BMAL1 OLFM1 YME1L1 USP27X KAT14 GARS1 KIT ENSG00000288564 DMXL2 PARVA BCLAF1 YWHAQ RAB6B POLR2B DNAJB9 PCDH18
NCOA6 LRRC8A NT5DC2 ATXN2L ELOVL1 PSD2 SUPT3H LIX1 TMEM178A AGRN MEF2C ARNT2 GLB1L2 EPHB6 SLC25A16 CNOT10 TRAK1 SIK3 MINDY3 TMEM106B C4A QRICH1 MAP2K1 PCDHGC3 DNAJC14
ORMDL2 SYNE1 RUVBL2 ABL2 MVK NDRG1 REEP2 RPTOR USP10 TRPT1 TRPC4AP ITFG1 PEX5L ZDBF2 CDC42EP4 API5 ELAPOR2 NRXN3 ARF1 UBR3 CNPPD1 THAP7 KCNN2 KCND3 PRR12
CLSTN1 HSP90AB1 PACSIN1 RCL1 FAM217B DYRK1A GRK6 PSMD6 ZFP91 ALDOA SUGP2 TM9SF4 DZIP3 TRIM33 FBN1 ARID1A NPEPPS ARHGEF17 CDKL3 SNRNP200 PDXP CERS6 GRAMD1B APC ABI2
DDOST AGBL4 ZNF287 KRR1 SORL1 CYFIP2 SLC26A11 TBC1D1 MRTFB RAE1 KLHL18 HIBCH UTY ZNF536 SEPTIN4 RAB22A IRS2 ACOT2 C21orf91 FITM2 PSMD2 GNL2 GTF2A1 MTARC1 SEPTIN3
NDUFAF2 FOXG1 AFF4 CKAP5 COPS7A TRIM36 UBE4A ENSG00000288725 H3-3B CAMTA1 XRCC1 ETS2 USP5 PSMB1 NME2 GTF3C1 CGNL1 SMPD1 MPPED1 CASTOR2 HERC1 PHF20L1 ZEB2 ADCY4 KBTBD2
TRRAP AP2B1 LRRC4 CPNE3 ATRN TRPS1 SEPTIN7 MOBP GALNT7 PCDHGA7 ACO1 CNKSR2 ZFHX4 DEPDC5 UQCC1 MYOM2 PTPRG TNR CNTNAP4 SYNGR1 GNB1 ZNF148 TOLLIP SPEN AP3B1
TOE1 TP53BP1 GATD1 MEF2A VCPIP1 RELCH HECTD4 MAPRE3 DMD CDK14 KCNK3 SGTA SLC25A6 DHDDS NRBP1 PPP6R2 ARHGDIG PPP4R1 IDH1 KCNH8 ENSG00000285404 ARHGAP20 VPS13B BRAF SAMTOR
HUWE1 SMG1 IER5 ME1 NLGN4X SLC7A5 CACUL1 GRIN2A ANGPT1 NBEA LMTK2 SV2B ATP2B4 OLFML2A TM4SF1 TENM4 C6orf52 ZMYM2 PDGFA FEZ1 TSHZ2 ANP32E SH3GLB2 SLC2A1 LPAR1
NOMO1 MRFAP1L1 ADGRL1 CYB561 WDR45 SHANK1 TIMM17A USP4 ENSG00000288053 INA SYNJ1 ARL8A CALM1 CYBB AMIGO1 USP11 GARNL3 GALK2 NAA50 TLCD4 IRS1 AKAP13 UHMK1 TPTEP2-CSNK1E ENSG00000283321
ITIH5 PPIP5K2 ZNFX1 IDS PSMD3 FAM171B MROH1 DOCK1 TRIP12 PALS1 SEMA7A ENSG00000266086 MAP7D1 ENSG00000241489 FAM216A PABPC1 MYO16 NUFIP2 CD47 RO60 CAPZB NF1 RCAN2 IGF2R FKBP1A
BTF3L4 ENSG00000271741 ASH1L PCDHGA2 UBA1 MT-ATP8 ZNF319 MAN1C1 DNM3 PUM1 LRBA ST8SIA3 SNIP1 ILF3 DNM1 SPTB WDR17 ANKRD12 PCDHAC2 HMGCS1 CUTA HNRNPUL2-BSCL2 NOTCH1 SYNCRIP PDPK1
CACNA2D2 PCDHGA6 ATRX PCDHGC5 DENND5B BBS2 RRBP1 IGSF8 NPC1 DGKG UBE2Q1 SNX27 MT-CO2 HERC6 PIK3AP1 CBFA2T2 UNC13C KALRN A2M FAM193B PNPT1 UBAP2L REPS2 DCTN1 SHISA4
CELF2 PPP1R12A MACF1 LTA4H SIPA1L2 SGTB RTN1 NCDN DKK3 ENO2 PROS1 YIPF4 TENM2 ASAH1 SON HSPA4L ZDHHC15 GNA11 RPL26L1 NPTX1 SEC63 TSPAN7 MARCKSL1 XPO1 EIF4G3
CBX5 CLSTN3 HSPH1 LRWD1 STK25 PDE4D CDK9 UBA52 PHC3 MED15 PRELID3B SPAG7 YBX3 DNAJA1 ENSG00000285589 SELENOT SIAE PREX1 WDR7 NOP2 MAP1B PCDHGA5 ERC2 ESYT1 KIF2A
CDC14B PRNP MFN2 NDUFS1 ARAF FBXO11 ACACA AARS1 SCARB2 WASF1 SOX21 PPT1 CANX PPA1 GORASP2 TBC1D13 MIEN1 MGAT5 MAPK9 UNC80 EPB41L3 RXFP3 PBX1 EPHX1 RCOR2
FHL1 NRGN PRKCG NLGN2 ATXN2 SORBS2 WNK1 PAG1 FIP1L1 FAM131B MYCBP2 RNPC3 MED16 GET4 SPCS1 PRKDC USP9Y MTOR CLIC4 LRPAP1 MEGF10 MDM4 HTR1A SLC9A7 DCTN4
SREBF2 TOP1 GPR27 PCDHGB3 EPAS1 ARMCX2 GRIN2B SMARCA4 FGFR2 TAB2 NAV1 GNA12 ATP6V0C CISD2 SECISBP2L CADM2 ZNF737 VSTM2A DPYSL3 PCDH1 TM7SF3 USP19 USP8 PCDHGA1 MAST3
TRAPPC3 WDR83OS GEMIN5 SLC5A8 PLPPR4 TRIM47 DDX54 GDAP1 PDZD2 UQCRC2 FAM131A SLC3A2 ANKIB1 CYSLTR2 STAT3 SNRNP27 NONO MTUS1 TUBB3 KIF1B PPP2R1B KMT2D KLHL20 FBXO41 KMT2A
REEP5 PCDHGA10 CNTN2 TMED2 SLC1A4 POLR3A PNISR ZNF687 TADA2B CSNK1D DOCK3 TTC14 ENSG00000255330 FRS2 ENSG00000284820 PUF60 ATP8A2 RNF10 ARFRP1 ROBO1 NEXMIF NETO1 UBE2R2 DSCAML1 ZC3H3
DAGLA GNS DHX9 PIK3CA PMP22 ENPP2 H2BC7 MRPL48 ATG9A GUCY1A2 CADPS2 APLP1 BMS1 CCND2 ZBTB34 SALL2 H1-3 UBE2I MYL12B SPIDR SAR1A ENSG00000256349 FXYD1 RABGAP1 FAR1
PTPRO EPHA4 RASGRF1 FBXW11 RNF40 ANKS1A CNTNAP1 MYO5A SCD5 DNER HYOU1 RBFOX1 PIAS1 ALDH7A1 TOP2B ZYX NEK7 NDFIP1 AQP4 BSDC1 SPIN3 ATP6AP2 AFF3 ARPP21 NAPEPLD
KCNJ3 ATP2B3 UGGT1 DNAJB5 KAT6A BPTF TBC1D12 NLGN3 URGCP-MRPS24 LARP4 LOC112694756 BTBD10 TAF6 SPAG6 SF3A1 DTX3 ENSG00000198211 PSMA7 BAZ2A PCGF3 PSD3 ATP1A4 CCDC28A ABR MARK2
EIF5A DIDO1 KDM4A PLBD2 SHROOM2 ARPC5L GINM1 PER1 KPNA4 NOMO2 SCN2A LRP1 EPHA7 TNFAIP1 ENSG00000258830 IFNAR1 TDP2 NEK4 CTTNBP2NL BYSL CHERP DPP10 CHST15 SEZ6L ECE1
MAN1A2 RANBP6 KHDC4 IMPG2 CUL7 CEP57L1 SORT1 PCBD2 NSG2 SGIP1 USP9X SP110 SNRPF PLCB1 ASPH BAIAP3 SLC4A8 MEN1 CP KIF1A RSBN1 MXI1 BTRC NUP214 NEU4
PCDHGA12 LIG3 GNAO1 RBM43 TNKS2 LIN7C ARSA PSMD8 LAMP5 NR2C2 PCDHGB1 PLTP HERC2 EIF3B VARS1 ORC3 CDH7 LRRTM2 FSCN1 APBA2 ZFP91-CNTF EBAG9 HDGFL2 PCDHGA8 CEP57
IPO7 INTS9 ZBTB1 THAP4 ATP2B2 CNOT2 PCDH19 KIAA1671 ADAM22 DOCK4 PLEKHB2 PYGB CTC1 DNAJB12 HYCC2 TANC2 ENSG00000280148 DIS3L2 WIPI1 IPO5 WDR45B TMEM63A USP36 MAEA DNAJC6
SPTAN1 PNRC1 DOCK9 SLC4A10 CARS1 DEF8 ELFN2 AMOTL1 DAG1 PTCH1 AKAP6 EFCAB14 ZBED1 KDM3B HIVEP2 MTHFR MCM2 SEL1L NT5E DNAAF9 NMNAT2 TMOD2 CFDP1 UBE2V1 DLGAP1
ENSG00000266953 UNC79 HIP1R PKP4 WASF3 NR1D2 SIRPA HEY2 PTPRM PCM1 SAMD8 IARS1 THOC2 ERI2 TNXB CACNA1E ASB6 BNIP3 PDPR PCDH9 PRKCA GABPB2 P3H4 OSBPL6 FUBP1
CMTM5 DDX23 PRKCZ DYNC1H1 SOX9 PTPN5 GPI PLXNB1 ARID5B EPM2AIP1 TAOK1 PCDHGA11 UBR2 ATP1A2 SLC6A17 TPBG AGFG1 PHF12 GRID1 SUN2 ENSG00000285827 ITGB8 MRTFA STX1B NFIX
PLEKHH1 C2CD5 BIRC6 CELF5 KCNF1 TPI1 ENSG00000287694 CSMD3 ACVR1C KSR2 FNDC3A HIBADH MED19 USE1 TP53INP2 CDKL2 ISLR DOK6 LONRF2 CDK5R1 SORBS1 MED13 LRP1B ASAP1 ENSG00000290315
COPS2 ECI1 GLCE ERP44 PEX5 TOGARAM1 ATG2B GSN SLC4A3 SLC8A1 IARS2 PRPF19 NAB1 CCN2 EP300 PTPRN2 BCLAF3 RELN SV2A EPB41L1 ETV3 MLLT11 TANC1 ATRAID FRAS1
HSP90B1 PRRC2B MT-ND5 MLLT10 PCCB FTO KY FN1 CSF1 AKIRIN1 JUN TOMM22 SKIL CSTB SBF2 HSPA4 NYAP2 ARHGEF3 CAND1 CNOT1 OGDHL HNRNPF GNAI2 TMTC3 GLRA2
PCDHGA3 ABCC5 MED27 LZTS3 TALDO1 VTI1B ADGRL3 WAC ABHD2 JUP UFL1 PIAS2 PADI2 DXO ITPR1 QPRT BBX SYNRG DPP6 ME3 CEP70 SYNPR GATA2 CARNS1 CIT
NALCN ENSG00000285238 PTPRF NOP9 KLHL24 HADHB OAZ1 SYT11 MRPS27 ALAS1 KLHL2 ELP6 NSG1 PTPRK TMEM35B PSRC1 SYNPO2 GPR34 HELZ EIF3A LDB2 TBC1D4 RYR2 AP3M2 PTOV1
ARL1 ZNF608 ARSD TRPM7 ENSG00000255339 ARFGEF3 ZBTB7A STRN4 GRIK3 PHYHIPL NHSL2 WDR37 HDLBP FBXL17 SCN3B FRMD3 CCT4 FREM3 RPL4 SPTBN1 SLC45A1 EVI5 KLHL1 KIAA1549L DENND4B

Targets supported by TRAP (1):
- MYC (MYC proto-oncogene, bHLH transcription factor)

microRNA: hsa-miR-4510
